Gene set: tourette
Species: Homo sapiens
Database: Harmonizome dataset GeneRIF Biological Term Annotations
Set type: biological term
Association: gene-biological term associations from literature-supported statements describing functions of genes
Measurement: association by literature curation

Genes (34):
- APBA2 (amyloid beta precursor protein binding family A member 2)
- BDNF (brain derived neurotrophic factor)
- BTBD9 (BTB domain containing 9)
- CNTNAP2 (contactin associated protein 2)
- COMT (catechol-O-methyltransferase)
- CTNNA3 (catenin alpha 3)
- DLGAP3 (DLG associated protein 3)
- DNAJC13 (DnaJ heat shock protein family (Hsp40) member C13)
- DRD1 (dopamine receptor D1)
- DRD2 (dopamine receptor D2)
- HDC (histidine decarboxylase)
- HTR2B (5-hydroxytryptamine receptor 2B)
- HTR2C (5-hydroxytryptamine receptor 2C)
- HTR3A (5-hydroxytryptamine receptor 3A)
- HTR3B (5-hydroxytryptamine receptor 3B)
- IL1RN (interleukin 1 receptor antagonist)
- IMMP2L (inner mitochondrial membrane peptidase subunit 2)
- LHX6 (LIM homeobox 6)
- LHX8 (LIM homeobox 8)
- MRPL3 (mitochondrial ribosomal protein L3)
- NLGN4X (neuroligin 4 X-linked)
- NRXN1 (neurexin 1)
- OFCC1 (orofacial cleft 1 candidate 1 (pseudogene))
- PKM (pyruvate kinase M1/2)
- ROBO3 (roundabout guidance receptor 3)
- ROBO4 (roundabout guidance receptor 4)
- SGCE (sarcoglycan epsilon)
- SLC1A3 (solute carrier family 1 member 3)
- SLC6A3 (solute carrier family 6 member 3)
- SLC6A4 (solute carrier family 6 member 4)
- SLITRK1 (SLIT and NTRK like family member 1)
- TDP1 (tyrosyl-DNA phosphodiesterase 1)
- TPH2 (tryptophan hydroxylase 2)
- XRCC1 (X-ray repair cross complementing 1)
